# hsa-miR-3144-3p

Organism: Homo sapiens
Source: Harmonizome dataset TargetScan Predicted Nonconserved microRNA Targets
Set type: microRNA
Association: target gene-microRNA associations predicted using nonconserved miRNA seed sequences
Measurement: association by computational motif search

Genes (224):
ZNF200, GEN1, CIMIP2B, ZNF700, HS3ST1, TWSG1, PLEKHG7, CSTF3, PNO1, ZCWPW2, TYW5, PATL2, PM20D2, ZNF197, UQCR11, NR3C1, DCHS2, SWT1, BBS4, IFT52, DPYS, TMED5, HSD11B1, NOM1, CDH9,
CCT6B, MAN1C1, RAB12, FOXR2, TMOD2, OR9Q1, BAG2, IMPG2, RNF170, NAP1L2, ERAP1, SLC5A7, MTCL1, SRSF10, SUV39H2, IYD, OPRM1, PHC3, GPR158, TWF1, SYNE1, KLHL6, CLDN11, FKBP4, MDM4,
PAN2, SLC15A2, TENT5C, KMT2E, CD33, NIPAL1, C8orf34, SMC5, GNAT2, TBCC, ZNF90, PPP4R4, RIOK2, PDE8B, RNF222, NDC1, PABIR3, DNAJC18, PNLIPRP3, PABIR2, MRPL47, DLC1, GPATCH2, ZNF333, SERF1A,
COPS7A, ACSL4, ADAMTS5, TMEM192, ERO1A, PDCD6IP, LRRC18, C6orf62, RBM7, SERF1B, FHL5, STAT1, HSF5, KIAA0825, FECH, GUF1, LYPLA1, GNPNAT1, C1orf141, RALGAPB, YIPF4, EFCAB13, CYP51A1, COXFA4L3, DUOX2,
CFAP206, TMEM41B, EDN3, BFAR, UGT2A3, GULP1, PI4K2B, REST, RBAK, SLC44A5, OLFML2A, TFAM, ZNF287, ADTRP, PCDH20, SEMA3C, FAM47E, CDCA3, ABI3BP, KIAA1191, DTNA, CLEC12A, EMB, RNF13, KIAA0040,
RTKN2, SHROOM3, PDE6A, ENY2, METTL4, SOX21, BZW1, UTP23, SIMC1, PLEKHF2, CRP, ACAP2, TTC14, SCRN1, KIAA1549L, SYNPO2, ABCA6, ZNF12, ZBTB21, PKHD1, CD36, HIBCH, ZNF626, SGO2, ATP6V0D2,
RABGAP1L, SPRYD7, TBX3, ELAPOR2, SEPSECS, GOLGA6L6, SPIN4, HNRNPH1, DMRT2, GOLGA6L1, NR2E3, LIPA, APPL1, LAMP2, PRG4, GABPB1, ECM2, NTRK2, ALG1, EIF5, SPOPL, EPHA3, CSGALNACT2, NR3C2, MLLT11,
EIF2S3, ZDHHC20, TAF7L, NFX1, PCNP, FBXO47, CNOT7, USP9Y, TRPC1, SYPL1, TOR1AIP2, NHLRC3, ZNF43, USP51, SLC5A8, DENND6A, GOLGA7, EYA1, KIAA0319, PTPRC, CXCL11, SLC25A46, CCDC149, TC2N, ICE2,
CYP1B1, GTF2H3, VDR, COXFA4, MFF, SELE, CD164, LMO7, SUDS3, MYLK3, ARL1, FBXL3, GLYATL3, GPR88, PPL, GRIP1, RARRES1, DCAF17, KLHL32, CLEC2D, GPCPD1, ARHGEF3, CWC25, MRPL19

Link: http://www.targetscan.org/cgi-bin/targetscan/vert_70/targetscan.cgi?mirg=hsa-miR-3144-3p
